# ZNF208 (zinc finger protein 208)

Organism: Homo sapiens
Source: ChEA3, ARCHS4 co-expression library
Content: the 300 genes whose expression follows the factor's most closely across public RNA-seq samples

Co-expressed genes (300):
ZNF676, ZBTB8B, ZNF850, FAM221A, ZNF713, TCF23, CA5A, NPFFR1, ZNF90, ZNF793, HCAR1, MPV17L, ZNF665, NANOG, ZNF728, TSLIG3C, ZNF506, ZNF556, MCF2L2, PKD1L2, AP4S1, ZNF273, TLCD2, TMEM266, NMNAT1,
OR7D2, ZNF431, U2AF2, ZNF716, ZNF99, SZRD1, MORN3, ZNF486, KIR3DX1, LRRC57, ZNF382, PPP5D1P, ZBTB8A, APH1A, ZNF554, ZNF729, MRPS17P1, PCDHA4, HERC2P8, GANAB, RAB35, HERC2P5, CATSPERG, TRIM73, SLC25A16,
ATXN7L3, CFAP92, CCDC122, RPS6KA5, ISY1-RAB43, ZNF626, SDF4, GTF2IRD2, ZNF829, ZNF774, ATP1A4, ZNF674, GLB1L3, SPIRE2, ZNF320, SEC61A1, IZUMO2, MOGS, ABHD12B, ZNF891, ACBD7, OLA1P3, ZNF8, GEMIN6, EFCAB12,
BCAS4, CCNB3P1, NUGGC, PRR19, HTN1, BLTP2, HDGF, UPF1, ZNF826P, SH2D3A, XPNPEP3, AKT1, ZNF675, PDE4C, RNFT2, ZNF490, TSSC2, MINK1, MTND4P30, NELFB, ZNF785, C5AR2, CABP4, PLEKHD1, PSPN,
SLC35E3, SLC26A8, ACOT11, INPPL1, ZNF726, SPATA6L, ZNF383, RAB1B, OLA1P2, LRRC59, WTIP, PPP1R9B, ASPA, PPP6R1, USHBP1, PRPF19, ADGRD2, METTL21A, MGAT4B, GNB1, EIF4G1, CNR2, RAB5C, TRAF7, TRIM72,
FOXL2NB, FAM228B, KIF6, TOGARAM2, PCDHA9, CHMP4B, NFE2L1, GNB2, RBM22P2, ADAMTSL3, P4HB, MGAT4C, IDO2, LPAR3, LRRC36, MOGAT3, ZFP42, TMEM105, TMEM213, HNRNPL, PDZD7, LINC02210, STMND1, NOP9, TERB1,
NUCB1, DAPK2, CEACAM22P, CCDC150, USP5, PRKCSH, DNAJC5, ZBTB3, ZNF257, SLC9A4, YKT6, PRRC2A, HYKK, CENPB, BNIP3P28, TMEM116, ZNF70, FLII, FAM168B, WDR1, DENND2C, FAM227A, ANKS4B, ASB3, TCEANC2,
SLC1A6, SLC52A1, MYH9, TAOK2, KDM5C, HNRNPUL1, KCTD19, BAG6, ZDHHC5, DAND5, OPA3, CCDC169, PCDHB1, SMG5, EIF4H, ARHGDIA, PKM, P2RX5-TAX1BP3, FAM120A, SH3BP5L, ZNF843, ZNF969P, FAM153CP, CNKSR3, PDCD6IPP2,
ANKRD52, TMEM212, CAPNS1, GTF2IP7, PAAF1, NMTRS-TGA3-1, IGHD1-1, IGHD1-14, IGHD1-20, IGHD1-26, IGHD1-7, IGHD1OR15-1A, IGHD1OR15-1B, IGHD2-21, IGHD4-11, IGHD4-17, IGHD4-23, IGHD4-4, IGHD4OR15-4A, IGHD4OR15-4B, IGHD5-12, IGHD5-18, IGHD5-24, IGHD5-5, IGHD5OR15-5A,
IGHD5OR15-5B, IGHD6-13, IGHD6-19, IGHD6-25, IGHD6-6, IGHD7-27, IGHVIII-22-2, TRBD1, TRDD1, TRDD2, TRDD3, ZNF26, TRIM60P10Y, ZNF445, ZKSCAN3, ELOCP4, TMEM236, IGHD3OR15-3A, IGHD3OR15-3B, XKR9, HINFP, ZNF568, TSPY21P, GALR1, SCLY,
OPRD1, PTGR2, ELOCP13, KRTAP5-14P, RILPL1, PCDHGA6, LASP1, F2RL3, YWHAEP2, MTND3P3, LRRD1, PGBD4, TSPY16P, CFAP69, ABCA9, NACC1, TSPAN10, ZNF321P, WFDC1, DCDC1, ZNF483, FAM124A, ZNF814, HDLBP, ORC4,
CYP27C1, GRINA, FER1L5, COX18, LHFPL5, ELOCP9, ZNF724, PCBD2, IGHD2OR15-2A, IGHD2OR15-2B, CA5B, KCNG4, ZNF500, GSTT4, MARVELD3, TMEM192, CRYBB2P1, KCNV1, CFAP221, SEPTIN9, HIRA, RHBG, CANT1, TMC2, ZNF667
